Phenotype: increased histone H3-K56 acetylation at centromere outer repeat during vegetative growth
Species: Schizosaccharomyces pombe
Database: PomBase single-locus phenotype annotations
Description: A cellular process phenotype observed in the vegetative growth phase of the life cycle in which acetylation of lysine at position 56 of histone H3 in centromere outer repeat regions occurs to a greater extent than normal.
Identifier: FYPO:0002369
Synonyms: abnormal histone H3-K56 acetylation at centromere otr during vegetative growth; abnormal histone H3-K56 acetylation at centromeric outer repeat region during vegetative growth; increased histone H3K56 acetylation at centromere outer repeat during vegetative growth
Parent terms: is a increased H3-K56 acetylation during vegetative growth

Genes whose perturbation gives this phenotype (3):
- clr3 (class 2 histone deacetylase Clr3): clr3delta (deletion, Chromatin immunoprecipitation experiment) PMID:23851719
- clr4 (histone lysine H3-K9 methyltransferase (Suv39) Clr4): clr4delta (deletion, Chromatin immunoprecipitation experiment) PMID:23851719
- spt6 (transcription elongation factor Spt6): spt6-K20 (partial_amino_acid_deletion, Not assayed or wild type, Chromatin immunoprecipitation experiment) PMID:23851719
